# Hand apraxia

Organism: Homo sapiens
Source: Human Phenotype Ontology gene annotations

Inability to perform purposeful (learned) movements with the hand upon command, even though the command is understood and there is a willingness to perform the movement. Hand apraxia includes the inability to grasp, pick up, and hold large and small objects.

Genes with this phenotype in their diseases (6):
- SMC1A (structural maintenance of chromosomes 1A): Atypical Rett syndrome (ORPHA:3095, frequent)
- MECP2 (methyl-CpG binding protein 2): Atypical Rett syndrome (ORPHA:3095, frequent)
- NTNG1 (netrin G1): Atypical Rett syndrome (ORPHA:3095, frequent)
- PLP1 (proteolipid protein 1): Pelizaeus-Merzbacher disease in female carriers (ORPHA:280229, occasional)
- CDKL5 (cyclin dependent kinase like 5): Atypical Rett syndrome (ORPHA:3095, frequent)
- GABBR2 (gamma-aminobutyric acid type B receptor subunit 2): Atypical Rett syndrome (ORPHA:3095, frequent)

Identifier: HP:0032588
Synonyms: Lack of purposeful hand use
Parent terms: is a Apraxia
